Disease: acute cystitis
Species: Xenopus tropicalis
Database: Alliance of Genome Resources disease annotations
Description: A cystitis characterized by a sudden onset or severe symptoms.
Identifier: DOID:13148
Parent terms: is a cystitis
Evidence codes: IEA electronic annotation

Associated genes (1):
- ptgds (prostaglandin D2 synthase): marker via orthology, IEA based on LCN2 (Hsa)
